microRNA set: GO0003184 pulmonary valve morphogenesis
Species: Mus musculus
Database: miEAA, miRWalk GO mature

microRNAs (6):
mmu-miR-124-3p mmu-miR-146a-5p mmu-miR-16-5p mmu-miR-181a-5p mmu-miR-34a-5p mmu-miR-34b-5p
